Gene list: TG(20:1(11Z)/22:5(4Z,7Z,10Z,13Z,16Z)/22:6(4Z,7Z,10Z,13Z,16Z,19Z))
Species: Homo sapiens
Database: Harmonizome dataset HMDB Metabolites of Enzymes
Link: http://www.hmdb.ca/metabolites/HMDB50735
Set type: metabolite
Association: protein-metabolite associations by manual literature curation
Measurement: association by literature curation

Genes (34):
CETP, PLB1, MTTP, APOA1, MGLL, CPT1A, LIPG, CPT1B, PNLIPRP2, CEL, PNPLA3, LIPF, MOGAT1, CD36, CES1, CPT2, PNLIPRP1, PNLIP, DGAT1, APOB, MOGAT2, APOC3, P4HB, LIPE, MOGAT3,
DGAT2, LIPC, APOE, LPL, APOA4, APOA5, PNPLA4, SLC27A1, LIPA
